Organism: Canis lupus familiaris
Source: Gene Ontology annotations
Aspect: biological process
Evidence codes: IEA electronic annotation

Genes annotated directly: involved in, IEA (5):
XDH, NT5C, PNP, NT5C1A, ADA

GO term: dAMP catabolic process
The chemical reactions and pathways resulting in the breakdown of dAMP, deoxyadenosine monophosphate (2'-deoxyadenosine 5'-phosphate).
Identifier: GO:0046059
Synonyms: dAMP breakdown; dAMP catabolism; dAMP degradation
Parent terms: is a purine deoxyribonucleotide catabolic process; is a purine deoxyribonucleoside monophosphate catabolic process; is a dAMP metabolic process
